# telangiectasis

Organism: Mus musculus
Source: Alliance of Genome Resources disease annotations
Evidence codes: IEA electronic annotation

Permanent dilation of preexisting blood vessels (CAPILLARIES; ARTERIOLES; VENULES) creating small focal red lesions, most commonly in the skin or mucous membranes. It is characterized by the prominence of skin blood vessels, such as vascular spiders.

Associated genes (4):
- Fermt1 (fermitin family member 1): implicated via orthology, IEA based on FERMT1 (Hsa)
- Nos3 (nitric oxide synthase 3, endothelial cell): implicated via orthology, IEA based on NOS3 (Hsa)
- Pik3ca (phosphatidylinositol-4,5-bisphosphate 3-kinase catalytic subunit alpha): implicated via orthology, IEA based on PIK3CA (Hsa)
- Stn1 (STN1, CST complex subunit): implicated via orthology, IEA based on stn1 (Dre)

Further genes annotated to more specific terms (33):
- Acvrl1 (activin A receptor, type II-like 1)
- Atm (ataxia telangiectasia mutated)
- Atr (ataxia telangiectasia and Rad3 related)
- Bak1 (BCL2-antagonist/killer 1)
- Bax (BCL2-associated X protein)
- Bik (BCL2-interacting killer)
- Bmp10 (bone morphogenetic protein 10)
- Cenpc1 (centromere protein C1)
- Crb1 (crumbs family member 1, photoreceptor morphogenesis associated)
- Eng (endoglin)
- Fbn1 (fibrillin 1)
- Gdf2 (growth differentiation factor 2)
- Hdac4 (histone deacetylase 4)
- Hspa1b (heat shock protein family A (Hsp70) member 1B)
- Hspa1l (heat shock protein 1-like)
- Hspa2 (heat shock protein family A (Hsp70) member 2)
- Hspa8 (heat shock protein family A (Hsp70) member 8)
- Ifng (interferon gamma)
- Il2 (interleukin 2)
- Il6 (interleukin 6)
- Kdr (kinase insert domain protein receptor)
- Mre11a (MRE11A homolog A, double strand break repair nuclease)
- Pcna (proliferating cell nuclear antigen)
- Pik3r5 (phosphoinositide-3-kinase regulatory subunit 5)
- Pnkp (polynucleotide kinase 3'- phosphatase)
- Smad4 (SMAD family member 4)
- Sox18 (SRY (sex determining region Y)-box 18)
- Tgfb1 (transforming growth factor, beta 1)
- Tnf (tumor necrosis factor)
- Trp53 (transformation related protein 53)
- Trp63 (transformation related protein 63)
- Trp73 (transformation related protein 73)
- Vegfa (vascular endothelial growth factor A)

Identifier: DOID:1272
Synonyms: spider vein; spider veins; Telangiectases; telangiectasia; telangiectasias
Parent terms: is a peripheral vascular disease
Child terms with annotated genes: CREST syndrome (2); hypotrichosis-lymphedema-telangiectasia syndrome (1); hereditary hemorrhagic telangiectasia (7); ataxia telangiectasia (20); retinal telangiectasia (3)
